Disease: Congenital hernia of foramen of Bochdalek
Species: Homo sapiens
Database: DisGeNET, all sources
UMLS: C0265700
Class: Congenital Abnormality

Score 0.3 or more (19):
RHOA, CCN2, DES, EPO, FOXF1, FOXC2, GATA4, IGF1R, IGF2R, INSR, MYOD1, PIM1, CCL2, STAT3, WNT11, WT1, FGFRL1, KCNQ5, FREM1

Score below 0.1, mostly text-mined (2):
- RPS19 (ribosomal protein S19)
- DISP1 (dispatched RND transporter family member 1)
